# Bacterial Vaginosis

Organism: Homo sapiens
Source: DisGeNET, all sources
Class: Disease or Syndrome

Score 0.1 to 0.3 (1):
- IL1B (interleukin 1 beta)

Score below 0.1, mostly text-mined (72):
- CXCL8 (C-X-C motif chemokine ligand 8)
- IL6 (interleukin 6)
- TLR4 (toll like receptor 4)
- TLR2 (toll like receptor 2)
- TNF (tumor necrosis factor)
- CST1 (cystatin SN)
- CST4 (cystatin S)
- FN1 (fibronectin 1)
- IL1A (interleukin 1 alpha)
- IL10 (interleukin 10)
- MAX (MYC associated transcriptional regulator X)
- MBL2 (mannose binding lectin 2)
- PI3 (peptidase inhibitor 3)
- CRH (corticotropin releasing hormone)
- CST2 (cystatin SA)
- CST3 (cystatin C)
- GLA (galactosidase alpha)
- HSPD1 (heat shock protein family D (Hsp60) member 1)
- IL1RN (interleukin 1 receptor antagonist)
- CXCL10 (C-X-C motif chemokine ligand 10)
- LYZ (lysozyme)
- CLSTN1 (calsyntenin 1)
- AGRP (agouti related neuropeptide)
- KLK3 (kallikrein related peptidase 3)
- CAMP (cathelicidin antimicrobial peptide)
- CRHR1 (corticotropin releasing hormone receptor 1)
- CRP (C-reactive protein)
- CTNS (cystinosin, lysosomal cystine transporter)
- DEFA1 (defensin alpha 1)
- DEFA3 (defensin alpha 3)
- DEFA5 (defensin alpha 5)
- DEFB4A (defensin beta 4A)
- ELANE (elastase, neutrophil expressed)
- FLT1 (fms related receptor tyrosine kinase 1)
- GTF2H1 (general transcription factor IIH subunit 1)
- IL4 (interleukin 4)
- IL7 (interleukin 7)
- IL13 (interleukin 13)
- ITGA2B (integrin subunit alpha 2b)
- ITGAX (integrin subunit alpha X)
- IVD (isovaleryl-CoA dehydrogenase)
- MMP8 (matrix metallopeptidase 8)
- MPO (myeloperoxidase)
- MTHFR (methylenetetrahydrofolate reductase)
- NR4A2 (nuclear receptor subfamily 4 group A member 2)
- MYD88 (MYD88 innate immune signal transduction adaptor)
- NODAL (nodal growth differentiation factor)
- SLC25A3 (solute carrier family 25 member 3)
- PRF1 (perforin 1)
- CCL2 (C-C motif chemokine ligand 2)
- SLPI (secretory leukocyte peptidase inhibitor)
- SULT2A1 (sulfotransferase family 2A member 1)
- ZAP70 (zeta chain of T cell receptor associated protein kinase 70)
- SQSTM1 (sequestosome 1)
- ARTN (artemin)
- MTA2 (metastasis associated 1 family member 2)
- KHDRBS1 (KH RNA binding domain containing, signal transduction associated 1)
- NUP62 (nucleoporin 62)
- DCTN4 (dynactin subunit 4)
- TLR7 (toll like receptor 7)
- TLR9 (toll like receptor 9)
- DEFB103B (defensin beta 103B)
- IL36G (interleukin 36 gamma)
- SIGIRR (single Ig and TIR domain containing)
- HM13 (histocompatibility minor 13)
- TIRAP (TIR domain containing adaptor protein)
- RPTN (repetin)
- HCN1 (hyperpolarization activated cyclic nucleotide gated potassium channel 1)
- DEFB103A (defensin beta 103A)
- LINC02210-CRHR1 (LINC02210-CRHR1 readthrough)
- PERCC1 (proline and glutamate rich with coiled coil 1)
- LINC02605 (long independently transcribed non-coding RNA 2605)

UMLS: C0085166
